# OXYPHENCYCLIMINE

Organism: Homo sapiens
Source: DGIdb

Targets (4):
- CHRM1 (cholinergic receptor muscarinic 1): TEND, TdgClinicalTrial
- CHRM2 (cholinergic receptor muscarinic 2): TEND, TdgClinicalTrial
- CHRM5 (cholinergic receptor muscarinic 5): TTD
- CHRM3 (cholinergic receptor muscarinic 3): TEND, TdgClinicalTrial
